Phenotype: Foot joint contracture
Species: Homo sapiens
Database: Human Phenotype Ontology gene annotations
Description: Contractures of one or more joints of the feet meaning chronic loss of joint motion due to structural changes in non-bony tissue.
Identifier: HP:0008366
Synonyms: Contractures involving the joints of the feet; Contractures of the foot joints; Joint contractures involving the joints of the feet
Parent terms: is a Abnormal foot morphology; is a Lower-limb joint contracture
Child terms with annotated genes: Achilles tendon contracture (56); Flexion contracture of toe (34); Ankle contracture (67)

Genes with this phenotype in their diseases (18):
- HLA-DRB1 (major histocompatibility complex, class II, DR beta 1): Limited cutaneous systemic sclerosis (ORPHA:220402, occasional)
- IRF5 (interferon regulatory factor 5): Limited cutaneous systemic sclerosis (ORPHA:220402, occasional)
- CAV1 (caveolin 1): Limited cutaneous systemic sclerosis (ORPHA:220402, occasional)
- MMP1 (matrix metallopeptidase 1): Autosomal recessive generalized dystrophic epidermolysis bullosa, severe form (ORPHA:79408, occasional)
- MYBPC1 (myosin binding protein C1): arthrogryposis, distal, type 1B (OMIM:614335, very frequent)
- PTRH2 (peptidyl-tRNA hydrolase 2): Infantile multisystem neurologic-endocrine-pancreatic disease (ORPHA:456312, occasional)
- CCR6 (C-C motif chemokine receptor 6): Limited cutaneous systemic sclerosis (ORPHA:220402, occasional)
- BRF1 (BRF1 general transcription factor IIIB subunit): Cerebellar-facial-dental syndrome (ORPHA:444072, occasional)
- COL12A1 (collagen type XII alpha 1 chain): Myopathic Ehlers-Danlos syndrome (ORPHA:536516, occasional)
- COL7A1 (collagen type VII alpha 1 chain): Autosomal recessive generalized dystrophic epidermolysis bullosa, severe form (ORPHA:79408, occasional)
- BCAS3 (BCAS3 microtubule associated cell migration factor): Hengel-Maroofian-Schols syndrome (OMIM:619641, 3/15)
- ERCC6 (ERCC excision repair 6, chromatin remodeling factor): Cockayne syndrome type 1 (ORPHA:90321, very frequent)
- DDHD2 (DDHD domain containing 2): Autosomal recessive spastic paraplegia type 54 (ORPHA:320380, frequent)
- ERCC8 (ERCC excision repair 8, CSA ubiquitin ligase complex subunit): Cockayne syndrome type 1 (ORPHA:90321, very frequent)
- CCN2 (cellular communication network factor 2): Limited cutaneous systemic sclerosis (ORPHA:220402, occasional)
- KCNK9 (potassium two pore domain channel subfamily K member 9): Birk-Barel syndrome (ORPHA:166108, occasional)
- ERCC4 (ERCC excision repair 4, endonuclease catalytic subunit): Cockayne syndrome type 1 (ORPHA:90321, very frequent)
- KIAA0319L (KIAA0319 like): Limited cutaneous systemic sclerosis (ORPHA:220402, occasional)

Further genes annotated to more specific terms (142):
APC2, FKBP10, GJB1, KY, ATP5F1D, FHL1, TTN, LIFR, JPH1, PLAAT3, CTDP1, ADAT3, LMNA, COL25A1, CACHD1, SYNE2, MYL11, PNPT1, SCARF2, ALAD, SPTAN1, MMP2, SCN4A, BICD2, NOD2,
DDR2, GLI3, MAP3K20, CHRNG, JUP, HSPB8, TBC1D2B, ACTA1, SGCG, COL6A1, HNRNPA2B1, FBN2, NSUN2, TGFB3, ALS2, SVIL, VARS1, HACD1, LARGE1, ITGA7, PSMB8, AMER1, DST, PIGN, SLC25A4,
PI4KA, CAPN3, CTSC, NEB, SELENON, HSPG2, COL6A3, TNNT1, FBN1, NGLY1, SLC12A6, DYRK1A, PYROXD1, TPM3, ADAMTS15, FIG4, LGI4, PIEZO2, PPP2R5D, EIF5A, ORAI1, SYT2, MEGF10, TPM2, UBA1,
KLC4, TOR1AIP1, PSAT1, PHF6, DAG1, UFC1, COG8, ANO5, RYR1, FKRP, ERCC1, SLC4A10, LMX1B, MARS1, OPA1, PRG4, NFATC2, C19orf12, SLC29A3, PLEC, EPG5, JAG2, SGCA, CRPPA, SCYL2,
ADSS1, NSD1, INPP4A, SLC1A4, ZC4H2, ERLIN2, NT5C2, RTTN, KLHL9, BCOR, ESCO2, C18orf32, ERGIC1, FGFR3, DNM2, SPTBN4, MYH3, COL6A2, SPG11, DSP, HRAS, HINT1, MT-TE, POMT1, MYOT,
FLNA, SYNE1, IPO8, SLC39A14, DMD, RPL10, MTMR14, REEP1, DPM1, BAG3, EMD, FKTN, ABCC9, GNS, MYL2, TMEM43, ABHD12
